Organism: Canis lupus familiaris
Source: Gene Ontology annotations
Aspect: molecular function
Evidence codes: IEA electronic annotation

Genes annotated directly (1):
- UPB1: enables, IEA

GO term: beta-ureidopropionase activity
Catalysis of the reaction: N-carbamoyl-beta-alanine + H2O = beta-alanine + CO2 + NH4+.
Identifier: GO:0003837
Parent terms: is a hydrolase activity, acting on carbon-nitrogen (but not peptide) bonds, in linear amides
